Sleep Disturbances
Homo sapiens, Harmonizome dataset DisGeNET Gene-Phenotype Associations

Link: https://www.disgenet.org/browser/0/1/0/C0037317
Set type: phenotype
Association: gene-phenotype associations curated from genetic association studies
Measurement: genetic association by data aggregation from genome-wide association and other genetic association studies

Genes (302):
IL6, SCN2A, ATAD3A, AFG2A, PGAP1, FBXO31, AIMP1, OPN4, NBN, IGF1, CST3, CAMK2B, PNN, CDH23, NDP, DDC, FERRY3, PAX6, MECP2, CRADD, KCNJ11, CLIP1, GNAO1, DRD4, FRRS1L,
PIGC, SLC6A5, PSG2, BPTF, SIAE, GNS, AGRP, METTL23, ZC3H14, SLC35A2, STOX1, RAD21, CSN1S1, MED13, FBXO7, CRBN, RTTN, CHD8, ATXN2, ESR1, MOCOS, SPART, MAPT, THRA, BDNF,
CISD2, AHR, KAT5, KMT2A, AVP, SNCA, SMC3, IGSF6, ASXL3, EPM2A, TSHR, NSUN2, SPR, BCHE, PDSS2, DEAF1, PAX8, SRPX, GLUD2, AHI1, PROP1, IDS, MCF2L, SLC45A1, ACHE,
GATAD2B, OTX2, SLC9A6, CAPN3, NAGLU, NR4A2, USP8, DDX53, KL, CASK, LHX4, RPS6KA3, IQSEC2, SLC29A1, MED25, AVPR1A, LAMC2, HGSNAT, TSC1, GABBR2, NR3C1, PSG3, TBP, IRAK1BP1, GAD1,
STAG2, FMN2, MAN1B1, P2RX7, CC2D1A, EEF1A2, FLG, CDK13, EDC3, EZR, NDST1, IDUA, CDKL5, CLOCK, RNASEH2B, WAC, IRF2BPL, SLC18A2, VPS13A, NPS, POU1F1, HIBCH, CSF1R, SIN3A, LHX3,
RSRC1, LTBP3, FIGNL1, ARNT2, GLI2, HESX1, CSE1L, PRNP, TIMELESS, HNMT, TNIK, USP7, SATB2, GRIK2, PLXNA3, APOE, ATAD1, PER1, IL1B, ALDH2, HDAC8, NPDC1, GIGYF2, UMOD, EML1,
TRIO, SCN8A, FMR1, BRD2, ADNP, ARTN, HAVCR1, SGSH, RAI1, TCF20, TUSC3, LMAN2L, CYFIP2, TRHR, DNAJC13, TECR, GC, VEGFA, DHX30, WFS1, EPG5, SOX3, NFKB2, ASPA, SIK1,
HCRTR2, GRIA3, BSCL2, HCRT, PROKR2, TSHB, PSIP1, SLC6A3, KDM5B, GBA1, TRAPPC9, DCTN1, FLT1, MEIS1, NHLRC1, EIF4G1, KCNA1, TNF, HLA-DQB1, VPS35, HDAC4, PPT1, PRSS21, HDC, MFSD8,
TFAP2B, STXBP1, NLGN3, GPHN, TPI1, ARX, FLII, SARS1, THRB, NIPBL, ASPSCR1, WDR45, SEPTIN9, XPO1, PRSS12, GH1, BBS2, PER3, AMH, PNKP, IFNA2, ACE, ATXN1, EIF6, WARS2,
LINS1, MAOA, PIGP, SMC1A, SEPSECS, SNCAIP, BMAL1, LIAS, NAA15, CTNNB1, ARHGEF5, NHS, SLC25A22, NSDHL, PLXNA2, AIFM1, GCH1, LRRK2, AGA, COMT, SETD5, MTOR, NALCN, ADH1C, ACP5,
REN, DCPS, HLA-DQB2, DRD3, SMARCC2, MBD5, DYNC1H1, SMCP, VIP, RBM12, SLC2A1, GLRB, IGLON5, CSF2, SCN1A, SLC6A4, DBH, ZC4H2, MBOAT7, ST3GAL3, WASHC4, NKX2-1, ATXN10, REM1, CRP,
TRIM8, LMNA, SARDH, WDR4, MED23, STAC, PHIP, CORIN, MTNR1B, ATXN3, EHMT1, LRP2, CA1, B3GALNT2, FGFR1, PIGQ, PRL, CACNA1C, FANCC, SLITRK1, GLRA1, NEUROD2, IL4, FOXG1, GNPTAB,
SOX2, DRD1
